# TG(18:3(6Z,9Z,12Z)/20:3n6/22:6(4Z,7Z,10Z,13Z,16Z,19Z))

Organism: Homo sapiens
Source: Harmonizome dataset HMDB Metabolites of Enzymes
Set type: metabolite
Association: protein-metabolite associations by manual literature curation
Measurement: association by literature curation

Genes (34):
APOA1 APOA4 APOA5 APOB APOC3 APOE CD36 CEL CES1 CETP CPT1A CPT1B CPT2 DGAT1 DGAT2 LIPA LIPC LIPE LIPF LIPG LPL MGLL MOGAT1 MOGAT2 MOGAT3
MTTP P4HB PLB1 PNLIP PNLIPRP1 PNLIPRP2 PNPLA3 PNPLA4 SLC27A1

Link: http://www.hmdb.ca/metabolites/HMDB53109
